Organism: Drosophila melanogaster
Source: Gene Ontology annotations
Aspect: molecular function
Evidence codes: IBA biological aspect of ancestor; IDA direct assay; IEA electronic annotation; IMP mutant phenotype; ISS sequence or structural similarity

Genes annotated directly (4):
- ash1 (absent, small, or homeotic discs 1): enables, IDA PMID:17544230; IDA PMID:29158494
- Set2 (SET domain containing 2): enables, IMP PMID:17560546; IMP PMID:17936709; IDA PMID:34878097; IEA; 1 more
- CG4565 (uncharacterized protein): enables, ISS
- NSD (Nuclear receptor binding SET domain protein): enables, IBA

Further genes annotated to more specific terms (1):
- Smyd5 (SET and MYND domain containing, class 5)

GO term: histone H3K36 methyltransferase activity
Catalysis of the reaction: S-adenosyl-L-methionine + histone H3 L-lysine (position 36) = S-adenosyl-L-homocysteine + histone H3 N6-methyl-L-lysine (position 36). This reaction is the addition of a methyl group to the lysine residue at position 36 of the histone H3 protein.
Identifier: GO:0046975
Synonyms: histone H3K36 methylase activity; histone lysine N-methyltransferase activity (H3-K36 specific); histone methylase activity (H3-K36 specific); histone methyltransferase activity (H3-K36 specific); histone-H3K36 methyltransferase activity
Parent terms: is a protein-lysine N-methyltransferase activity; is a histone H3 methyltransferase activity
Child terms with annotated genes: histone H3K36 dimethyltransferase activity (3); histone H3K36 trimethyltransferase activity (2)
